Gene list: MP_ABNORMAL_AMMON_GYRUS_MORPHOLOGY
Species: Mus musculus
Database: MSigDB 2026.2.Mm, Mammalian Phenotype Ontology
Description: any structural anomaly of one or both of the two interlocking gyri of the hippocampus formation; a circonvolution of rhinencephalon, the grey substance of which is rich in big pyramidal neuronal cells
Exact source: MP:0000815

Members (56):
- Arx (aristaless related homeobox)
- Tuba1a (tubulin, alpha 1A)
- Ptpn6 (protein tyrosine phosphatase, non-receptor type 6)
- Mt3 (metallothionein 3)
- Tlr3 (toll-like receptor 3)
- Eml1 (echinoderm microtubule associated protein like 1)
- Hdac2 (histone deacetylase 2)
- Gria2 (glutamate receptor, ionotropic, AMPA2 (alpha 2))
- Cd81 (CD81 antigen)
- Zbtb20 (zinc finger and BTB domain containing 20)
- Abi2 (abl interactor 2)
- Snap25 (synaptosomal-associated protein 25)
- Tmem151b (transmembrane protein 151B)
- Chmp2b (charged multivesicular body protein 2B)
- Manba (mannosidase, beta A, lysosomal)
- Brinp1 (bone morphogenic protein/retinoic acid inducible neural specific 1)
- Ss18l1 (SS18, nBAF chromatin remodeling complex subunit like 1)
- Dcx (doublecortin)
- C3 (complement component 3)
- Tubg1 (tubulin, gamma 1)
- Cav1 (caveolin 1, caveolae protein)
- Mecp2 (methyl CpG binding protein 2)
- Atp6v0a1 (ATPase, H+ transporting, lysosomal V0 subunit A1)
- Lnx1 (ligand of numb-protein X 1)
- Nfib (nuclear factor I/B)
- Gdi1 (GDP dissociation inhibitor 1)
- Atp6v1b2 (ATPase, H+ transporting, lysosomal V1 subunit B2)
- Agtr2 (angiotensin II receptor, type 2)
- Emx2 (empty spiracles homeobox 2)
- Slc9a6 (solute carrier family 9 (sodium/hydrogen exchanger), member 6)
- Trib2 (tribbles pseudokinase 2)
- Nfix (nuclear factor I/X)
- Tnr (tenascin R)
- Lmx1a (LIM homeobox transcription factor 1 alpha)
- Adcy3 (adenylate cyclase 3)
- Reln (reelin)
- Npc1 (NPC intracellular cholesterol transporter 1)
- Atp7a (ATPase, copper transporting, alpha polypeptide)
- Gabbr2 (gamma-aminobutyric acid type B receptor subunit 2)
- Gabra5 (gamma-aminobutyric acid type A receptor subunit alpha 5)
- Eif4ebp2 (eukaryotic translation initiation factor 4E binding protein 2)
- Clstn3 (calsyntenin 3)
- Sox11 (SRY (sex determining region Y)-box 11)
- Plxna3 (plexin A3)
- Gnptab (N-acetylglucosamine-1-phosphate transferase, alpha and beta subunits)
- Rgs2 (regulator of G-protein signaling 2)
- Dab1 (disabled 1)
- Prnp (prion protein)
- Man2b1 (mannosidase 2, alpha B1)
- Slc1a2 (solute carrier family 1 (glial high affinity glutamate transporter), member 2)
- Lhx5 (LIM homeobox protein 5)
- Trp73 (transformation related protein 73)
- Abcb1a (ATP-binding cassette, sub-family B member 1A)
- Mapt (microtubule-associated protein tau)
- Ncam1 (neural cell adhesion molecule 1)
- Dpysl4 (dihydropyrimidinase-like 4)
